# CDP-glycerol diphosphatase activity

Organism: Canis lupus familiaris
Source: Gene Ontology annotations
Aspect: molecular function
Evidence codes: IBA biological aspect of ancestor; IEA electronic annotation

Catalysis of the reaction: CDP-glycerol + H2O = sn-glycerol 3-phosphate + CMP + 2 H+.

Genes annotated directly (1):
- ADPRM (ADP-ribose/CDP-alcohol diphosphatase, manganese dependent): enables, IEA; IBA

Identifier: GO:0047734
Synonyms: CDP-glycerol pyrophosphatase activity
Parent terms: is a pyrophosphatase activity
